# Nephrogenic Systemic Fibrosis

Organism: Homo sapiens
Source: Enrichr library Rare Diseases GeneRIF ARCHS4 Predictions
Set type: genes associated with a disease
Resource: https://www.ncbi.nlm.nih.gov/gene/about-generif

Genes (200):
GAS6, FBLN2, CRIM1, FNDC3B, SRPX2, MMP2, LOXL1, TLN1, SYDE1, PVR, CDH5, LAMC1, HTRA3, TPM4, FLNA, RCN3, MYO1C, MCAM, EXT1, FBN1, BDKRB2, NT5E, UBTD1, C1S, LAMB2,
LRP10, ABL1, PARVA, NIBAN2, CAV1, COL6A2, RHOC, SHC1, LASP1, NDST1, VASN, SCARF2, EVC, TUBB6, MAPKAPK2, TNFRSF1A, PXDN, SLC39A7, BCAR1, GALNT10, IGFBP7, CDC42BPB, MXRA8, SLC39A13, COL6A1,
LAMB1, ZYX, TPD52L2, CD151, PDGFB, COL3A1, ACVRL1, CDH11, LOX, PXN, FLII, TIMP2, HDAC7, MYOF, MGAT4B, RAB11FIP5, CAPNS1, LOXL2, SZRD1, LTBP2, DDR2, COL5A2, LRRC32, GNG12, ADAM9,
BCL9L, CALU, ENG, NTN4, CD81, LATS2, COL4A2, SEC61A1, PLXND1, HDLBP, FN1, TSPAN4, MYL9, NID2, PCOLCE, EMILIN1, CKAP4, NID1, FKBP10, MYH9, QSOX1, CAPN2, TRAM2, TGFBR2, JCAD,
TRIOBP, EFEMP1, TSPAN9, SRPX, EFEMP2, DAPK3, CNOT12, C1R, PDCD1LG2, ZDHHC5, COL5A1, MGAT1, PLOD1, IGFBP4, TMEM184B, THBS1, IL6ST, FOXC2, SDF4, CLIC4, EHD2, RAB35, ITGB5, PTTG1IP, CCN2,
CD248, CHPF2, PXDC1, PRSS23, CAVIN1, MMP14, LGALS1, BMP1, IGFBP6, SURF4, KIRREL1, GANAB, VIM, SPARC, SPSB1, GALNT2, RRAS, GNAI2, ROBO4, SELENON, SERPINH1, EPAS1, FSTL1, PALM2AKAP2, SLC12A4,
CYB5R3, COL1A1, WDR1, ECE1, LAMP1, NUCB1, SH3PXD2B, TBC1D2B, CCN1, TFE3, LAMA4, MRGPRF, ACTN1, ITGB1, PDGFRB, COL18A1, AFAP1, LMNA, OSMR, P4HB, HSPG2, MARVELD1, FURIN, LRP1, FRMD6,
HEG1, RAB5C, ACTN4, EXT2, PDLIM7, COL16A1, MSN, POFUT2, KDELR2, ADGRA2, PLXNB2, MRC2, TNFRSF12A, TBX18, CCDC80, TAX1BP3, ANXA5, SNX33, RAI14, FBLN1, PODN, CRTAP, EHD4, INF2, ITGA5
